Regulator (lncRNA or gene): LINC01342 (long independently transcribed non-coding RNA 1342)
Species: Homo sapiens
Database: LncTarD

Positively regulated targets (1):
- HIF3A (hypoxia inducible factor 3 subunit alpha): Ovarian cancer, ceRNA(miR-30c-2-3p), cell proliferation(+);cell metastasis(+);colony formation(+);cell migration(+); PMID 31595977
